GO term: transcription elongation factor complex
Species: Xenopus tropicalis
Database: Gene Ontology annotations
Description: Any protein complex that interacts with RNA polymerase II to increase (positive transcription elongation factor) or reduce (negative transcription elongation factor) the rate of transcription elongation.
Identifier: GO:0008023
Parent terms: is a nuclear protein-containing complex; part of nucleoplasm
Child terms with annotated genes: cyclin/CDK positive transcription elongation factor complex (6); Cdc73/Paf1 complex (6); NELF complex (4); DSIF complex (2); super elongation complex (5); FACT complex (2); elongin complex (4)
Aspect: cellular component
Evidence codes: IBA biological aspect of ancestor; IEA electronic annotation

Genes annotated directly (5):
- ell (elongation factor RNA polymerase II): part of, IEA; IBA
- ell2 (elongation factor, RNA polymerase II 2): part of, IEA; IBA
- ell3 (elongation factor RNA polymerase II-like 3): part of, IEA; IBA
- ice2 (interactor of little elongation complex ELL subunit 2): part of, IEA
- supt16h (SPT16 homolog, facilitates chromatin remodeling subunit): part of, IEA

Genes annotated directly: part of, IBA (8):
eaf1, elof1, supt6h, eaf2, mllt1, ocel1.2, ice1, mllt3

Further genes annotated to more specific terms (26):
- aff1 (AF4/FMR2 family member 1)
- aff3 (AF4/FMR2 family member 3)
- aff4 (AF4/FMR2 family member 4)
- ccnk (cyclin K)
- ccnt1 (cyclin T1)
- ccnt2 (cyclin T2)
- cdc73 (cell division cycle 73)
- cdk12 (cyclin-dependent kinase 12)
- cdk13 (cyclin-dependent kinase 13)
- cdk9 (cyclin-dependent kinase 9)
- ctr9 (CTR9 homolog, Paf1/RNA polymerase II complex component)
- eloa (elongin A)
- elob (elongin B)
- eloc (elongin C)
- leo1 (LEO1 homolog, Paf1/RNA polymerase II complex component)
- LOC100497894 (elongin-A)
- nelfa (negative elongation factor complex member A)
- nelfb (negative elongation factor complex member B)
- nelfcd (negative elongation factor complex member C/D)
- nelfe (negative elongation factor complex member E)
- paf1 (PAF1 homolog, Paf1/RNA polymerase II complex component)
- rtf1 (RTF1 homolog, Paf1/RNA polymerase II complex component)
- skic8 (SKI8 subunit of superkiller complex)
- ssrp1 (structure specific recognition protein 1)
- supt4h1 (SPT4 homolog, DSIF elongation factor subunit)
- supt5h (SPT5 homolog, DSIF elongation factor subunit)
